Transcription factor: ZNF540 (zinc finger protein 540)
Species: Homo sapiens
Database: ChEA3 tissue library, prostate
Content: genes co-expressed with the factor in samples of this tissue

Co-expressed genes (300):
TTC34, IGSF5, AL365202.1, RP11-454F8.2, RNPC3, RP11-44F14.1, SCN1A, PINLYP, RPH3A, ZFP42, OPRM1, RASGRP4, ZNF250, HTR3B, TMEM213, CTC-281F24.3, LRRC74B, SLC1A6, AJAP1, AC156455.2, CCDC171, CIMIP5, TEX35, PRDM14, CTCFL,
AC010886.2, F2RL2, SLC13A4, ZNF283, RP11-386I23.1, KCNA7, SEPTIN14, NPAP1, FBXO24, MORN3, FCRL1, GPR83, AC000367.1, EFCAB5, RP11-229P13.2, FGGY, ZNF555, THAP6, USHBP1, GIPR, RPS15AP6, PDE6A, ASPA, WWOX, AC004076.7,
AC008914.1, GALR1, CFAP221, RP11-680E19.1, TNIP3, TMPRSS11B, SLC25A53, ZNF225, FBXW12, NDE1P2, TMEM266, AL596220.1, LIN28A, SPATA17, TPRXL, SLC2A3P2, PATE4, SCRG1, FBXO42, RP1-39G22.4, IGFL4, CD3G, RP11-182I10.2, AMN1, SLC2A14,
RP11-182I10.1, FAM181B, ZNF568, METTL21EP, NUGGC, NANOGP1, OTUD6A, RPEP3, TMA16P2, NPAP1P2, SHE, RP3-476K8.4, RP11-460G11.2, USP48, RHD, TUT4, NAP1L4P1, INKA2, HMGB3P9, VN1R2, CCDC157, CHRM5, RP11-2I17.1, LLNLF-173C4.1, ZC3H12D,
TM2D1, C12orf60, PTBP2, ANKRD55, DRC3, FAM106A, PRDM7, CTD-2568A17.1, MPL, RPL21P135, TMC2, TRIM73, MEFV, VWA5B1, ABCB5, CROCCP3, TCEANC2, MASP2, RP11-762H8.2, CPLX4, RP11-460I13.6, RSRP1, RPL23AP17, SLC52A1, RGR,
RP11-4K3__A.3, KRT18P57, SPATA6L, SLC5A9, CRX, TAC4, RP5-859M6.1, CHP2, PYHIN1, AGO4, MYSM1, PAX4, APOC1P1, LHFPL5, AL138479.3, KCNE1, SPATA6, HNRNPA1P68, ZFP14, PRDM5, RP11-201O14.1, CIMAP2, DET1, ZBP1, PCDHGA8,
ZNF200, HSD3BP5, DNAH10OS, RP4-631H13.6, ZNF208, FCRL2, PCBP3, CCDC30, TERB2, DOCK8-AS1, HSD3B2, TSEN15P2, AC007326.1, LAX1, CAGE1, RP4-730K3.3, PGAM1P5, L1TD1, S100PBP, IL12RB1, MYBPC3, UBE2V2P4, ANGPTL7, TNFRSF9, TMEM78,
DNAJB7, RP4-803A2.2, CYP21A1P, RP1-134O19.3, AL049794.1, RP11-275F13.3, FPGT-TNNI3K, AGO3, OPRD1, GAPDHP33, POC1B, RPL5P4, GDAP2, HSD3BP4, GSDMA, MORN1, RP11-5P18.1, RP11-74M13.4, BHMT, KIF6, KLRG1, SNTG1, CARD8, FNDC7, VENTXP4,
ATCAY, IZUMO1, GPR155, FOXL2NB, RP4-641G12.3, SGIP1, BSND, CD300LD, CELA2B, RP11-231P20.5, OR6K1P, POU5F2, ATAD2B, ZIM3, RP11-132G19.3, SLIRP-OT1, PGBD2, BNIP3P37, RP11-345P4.6, RP1-125I3.4, TMEM236, PGAM1P11, CD209, EIF2S2P5, MKNK1,
ADH4, IGHVII-28-2, TTC16, MIER1, RP4-591B8.2, NIBAN3, LRRC10, TMEM221, OLA1P3, GS1-124K5.2, DDX11L1, SLC7A14, RPS20P22, EEIG2, AC079753.4, AC005086.2, UBE2V2P3, A3GALT2, TSPAN19, CELA2A, ZNF660, GPLD1, PPP1R8P1, UPB1, AP4S1,
IARS2P1, CLCN3P1, RP5-1063M23.3, RP11-335E14.1, MYOM3, MYCBPAP, DNAI3, FBXO48, RP5-1155K23.4, DCDC2B, ZNF321P, AL445183.1, ZNF333, DMAP1, TCEANC, TMEM106A, RP4-713B5.2, FTH1P22, CYSLTR2, LRRC25, DYNLT5, ACP7, ZNF233, ZNF563, RP11-730A19.5,
RP11-1348G14.1, RP11-15J10.8, NOC2LP2, UTS2, RP11-293K19.1, KLF8, FFAR2, RP11-426L16.10, FCRL6, RP11-487E1.2, ZNF790, ABCA9, CTC-539A10.7, DLEU1, SYCP1, ABRAXAS1, WBP2NL, TLCD3B, CABP4, MDS2, PALMD, SNIP1, ZNF619, P2RX4, FCRL3
